Rhodnius prolixus: curated Gene Ontology annotations
Source: UniProt-GOA
Evidence codes: IDA direct assay; IMP mutant phenotype; ISS sequence or structural similarity

axon (cellular component, GO:0030424)
- P85826 (Diuretic hormone class 2): located in, IDA PMID:15626502

dendrite (cellular component, GO:0030425)
- P85826: located in, IDA PMID:15626502

extracellular region (cellular component, GO:0005576)
- P85817 (Short neuropeptide F): located in, ISS
- Q6PQK2 (Nitrophorin-7): located in, IDA PMID:17428677; located in, IMP PMID:15170336
- P85826: located in, IDA PMID:15626502
- P85818 (SIFamide related peptide): located in, ISS
- P85812 (Corazonin): located in, ISS
- B6DT16 (Orcokinin peptides): located in, ISS
- P85816 (Myosuppressin): located in, ISS

perikaryon (cellular component, GO:0043204)
- P85826: located in, IDA PMID:15626502

histamine binding (molecular function, GO:0051381)
- Q6PQK2: enables, IMP PMID:15170336

nitric oxide binding (molecular function, GO:0070026)
- Q6PQK2: enables, IMP PMID:17428677; enables, IMP PMID:15170336

body fluid secretion (biological process, GO:0007589)
- P85826: involved in, IDA PMID:15626502

modulation of process of another organism (biological process, GO:0035821)
- Q6PQK2: involved in, IMP PMID:15170336

positive regulation of urine volume (biological process, GO:0035810)
- P85826: involved in, IDA PMID:15626502

regulation of heart contraction (biological process, GO:0008016)
- P85826: involved in, IDA PMID:15626502

regulation of hindgut contraction (biological process, GO:0043134)
- P85826: involved in, IDA PMID:15626502

venom-mediated perturbation of biological process (biological process, GO:0035738)
- Q6PQK2: involved in, IMP PMID:17428677
